familial hypocalciuric hypercalcemia 1
Rattus norvegicus, Rat Genome Database disease ontology annotations

A familial hypocalciuric hypercalcemia that has material basis in heterozygous loss-of-function mutations in the CASR gene on chromosome 3q21.

Identifier: DOID:0060700
Synonyms: familial benign hypercalcemia 1; familial benign hypercalcemia type 1; familial hypocalciuric hypercalcemia, type 1; familial hypocalciuric hypercalcemia, type I; FBH1; FHH1
Parent terms: is a familial hypocalciuric hypercalcemia
Evidence codes: ISO sequence orthology; ISS sequence or structural similarity

Genes annotated directly (1):
- Casr (calcium-sensing receptor): ISO from ClinVar PMID:10843194; ISO PMID:21034470; ISO PMID:7493018; 4 more | susceptibility, ISO from OMIM
